# autosomal dominant limb-girdle muscular dystrophy

Organism: Xenopus laevis
Source: Alliance of Genome Resources disease annotations
Evidence codes: IEA electronic annotation

A limb-girdle muscular dystrophy that has material basis in autosomal dominant inheritance.

Associated genes (2):
- capn3.S (calpain 3 S homeolog): implicated via orthology, IEA based on CAPN3 (Hsa)
- capn3.L (calpain 3 L homeolog): implicated via orthology, IEA based on CAPN3 (Hsa)

Further genes annotated to more specific terms (13):
myot.L, lmna.L, dnajb6.S, myot.S, cav3.2.L, cav3.2.S, tnpo3.S, dnajb6.L, hnrnpdl.L, cav3.L, tnpo3.L, hnrnpdl.S, lmna.S

Identifier: DOID:0110273
Parent terms: is a autosomal dominant disease; is a limb-girdle muscular dystrophy
Child terms with annotated genes: rippling muscle disease 2 (3); autosomal dominant Emery-Dreifuss muscular dystrophy 2 (2); myofibrillar myopathy 3 (2); autosomal dominant limb-girdle muscular dystrophy type 2 (2); autosomal dominant limb-girdle muscular dystrophy type 1 (2); autosomal dominant limb-girdle muscular dystrophy type 3 (2)
